GO term: diphthine methyl ester synthase activity
Species: Arabidopsis thaliana
Database: Gene Ontology annotations
Description: Catalysis of the reaction: 2-[(3S)-amino-3-carboxypropyl]-L-histidyl-[translation elongation factor 2] + 4 S-adenosyl-L-methionine = diphthine methyl ester-[translation elongation factor 2] + 3 H+ + 4 S-adenosyl-L-homocysteine.
Identifier: GO:0141133
Parent terms: is a protein methyltransferase activity; is a S-adenosylmethionine-dependent methyltransferase activity
Aspect: molecular function
Evidence codes: IEA electronic annotation

Genes annotated directly (1):
- AT4G31790 (Tetrapyrrole (Corrin/Porphyrin) Methylase): enables, IEA
